Organism: Homo sapiens
Source: ChEA3 tissue library, urinary
Content: genes co-expressed with the factor in samples of this tissue

Co-expressed genes (300):
BCOR, PRPF8, MDC1, SMC1A, SP9, ZNF142, NPTX1, RP6-24A23.6, IGF2BP1, TICRR, LINC02693, HASPIN, BRD2, HCFC1, ISL2, ZNF318, FOXB1, IRS4, TRRAP, SLC35F1, CDK12, PRRC2A, URB2, BCORL1, GTF3C4,
NSD1, KDM5C, ESPL1, CCSAP, EN2, TLE3, LRFN1, FOXG1, TLX3, TAF5L, SETD1A, ZBED4, MAPK8IP2, BSN, NCR3LG1, MNX1, KLHL11, DLX2, NKRF, SLIT2, ZNF536, RLIM, POU4F1, EXO1, EXOC8,
TASOR2, AMOT, TRIM9, BLM, AARS2, HIC2, HRK, EIF4G3, CCP110, UBE2O, PPRC1, SIMC1, ZNF473, KPNB1, SCML1, LONRF2, YY1, TMEM170B, EDC3, LATS1, BEND4, CHD8, GATA4, MIEF1, NCAPD3,
LARP1, NKX2-5, ZC3H4, PM20D2, LSM11, SRCAP, GEMIN4, ZNF282, GREB1L, KCNC1, TCOF1, RBM26, E2F2, KIF7, DPF1, SLC30A10, SLAIN1, GATA6, RAB39A, DHX30, PARP1, MKI67, SDK2, RP11-578F21.10, RNF169,
INCENP, SOCS7, ZNF507, PHF8, CRKL, KRTAP19-1, ADAM11, KMT2B, ZBTB39, HUWE1, LIN28B, DHX34, SDE2, CHML, SLFN11, INSM1, RABEP1, XRCC6P1, TOP3A, POLR1B, PRRC2B, POLE, SIN3A, SLC35B4, ZDBF2,
BARHL2, FAXC, ADNP2, FOXRED2, ZBTB33, USP1, MYBBP1A, CHERP, XRCC3, GTSE1, DPYSL5, ZNF45, PLAGL2, AMH, POLR2A, TWNK, FOXO3B, DIS3, ACTMAP, DIDO1, CCNT1, ZIC2, MED14, GTF3C1, KCNB2,
SIX4, PAX3, RBM15, TP73, KHSRP, SCAF8, ENTREP3, CCDC117, PIP5K1A, PPM1E, PFAS, GBX1, ZNF317, INTS7, LMTK2, SMIM45, BAZ2A, TCERG1, CASKIN1, PRRT4, GTPBP3, EDRF1, NOP56, EXOSC10, JPH3,
RBAK, DLX4, RADX, DCP2, RBM12B, SMIM13, POLR3A, RP11-424C20.2, HMX1, TAF4B, NUP205, SPRTN, ZNF687, MAZ, JPH1, ZNF689, SATB2, FANCI, SCML2, CERS1, KMT2D, RFX6, KIF26A, LHX2, TAF5,
CCDC28A-AS1, TENT4A, NLE1, RASL10B, HEATR6, DHX37, CNOT6, AC093698.1, ACVR2B, SENP3-EIF4A1, CDT1, PELP1, RP11-144L1.8, TXLNG, LBX1, GPR63, BRSK2, POLG, ADCY1, KBTBD6, FMR1, NKX2-4, FOXI3, CDC7, ZZZ3,
E2F1, CLSPN, IREB2, FZD9, TLE4, DNMT1, SKI, ANGEL1, FIGNL1, DHFR, SF3B3, RPL4P5, JMY, SETP14, MSH6, CNNM1, DEPDC1, NUP153, CTB-88F18.2, HMX3, POM121, FOXC1, DHX33, SASS6, MCM10,
EPHA8, RNF40, HEATR1, YBX3, ZFHX4, DLX1, ZNF703, MID1, HSP90AA2P, TOPBP1, ZFR, BCLAF1, SMC4, CEP72, SMG8, CDC25A, SUV39H2, SBF1, SOCS4, RPL6P27, BMI1, DROSHA, CTD-2375G15.1, PABIR2, RBM12,
CDK16, TMEM201, PRKDC, NEMP1, BAZ1B, GATAD2A, USP37, PRC1, TTLL4, GPATCH8, TIMELESS, ZNF398, MAML1, ERCC6L, HOXD13, KRI1, DHX8, SUPT6H, ATP1A3, KCTD15, SRRM2, FOXE3, COIL, XPO5, MED1

Transcription factor: SPEN (spen family transcriptional repressor)
